# NONMMUG015737

Organism: Mus musculus
Source: miEAA, NPInter mature

microRNAs (8):
- mmu-miR-363-3p
- mmu-miR-19b-3p
- mmu-miR-1192
- mmu-miR-495-3p
- mmu-miR-32-5p
- mmu-miR-130b-3p
- mmu-miR-367-3p
- mmu-miR-335-5p
